Relations of Homo sapiens SMIM20 in curated interaction databases, through Pathway Commons

SMIM20 interacts with CMC1 (IntAct) [PMID 23260140]; COA3 (IntAct) [PMID 23260140]; COX14 (IntAct) [PMID 23260140]; COX4I1 (BioGRID) [PMID 34079125]; DDX46 (BioGRID) [PMID 22939629]; ERBB2 (IntAct/BioGRID) [PMID 31980649]; ERBB3 (IntAct/BioGRID) [PMID 31980649]; ERBB4 (IntAct/BioGRID) [PMID 31980649]; MAPK9 (BioGRID) [PMID 36736316]; MRPL40 (IntAct) [PMID 23260140]; MRPL46 (IntAct) [PMID 23260140]; MRPL48 (IntAct) [PMID 23260140]; MT-CO1 (IntAct) [PMID 23260140]; RAMP3 (BioGRID) [PMID 33961781]; RDH13 (IntAct) [PMID 23260140]; SF3B2 (BioGRID) [PMID 22939629]; SF3B5 (BioGRID) [PMID 22939629]; SFXN1 (BioGRID) [PMID 34079125]; SLC25A5 (IntAct) [PMID 23260140]; SLC25A6 (IntAct) [PMID 23260140]; SRSF9 (BioGRID) [PMID 22939629]; SURF1 (IntAct) [PMID 23260140]; TIMM21 (IntAct) [PMID 23260140]; TMEM223 (IntAct) [PMID 23260140].
SMIM20 is in a complex with MT-CO1 (CORUM) [PMID 26321642].